# agammaglobulinemia 8A

Organism: Rattus norvegicus
Source: Alliance of Genome Resources disease annotations
Evidence codes: IEA electronic annotation

An agammaglobulinemia that has material basis in heterozygous dominant-negative mutation in the TCF3 gene on chromosome 19p13.

Associated genes (1):
- Tcf3 (transcription factor 3): implicated via orthology, IEA based on TCF3 (Hsa)

Identifier: DOID:0081140
Synonyms: agammaglobulinemia 8A, autosomal dominant; agammaglobulinemia 8, autosomal dominant; agammaglobulinemia, autosomal dominant, due to TCF3 defect; AGM8A
Parent terms: is a autosomal dominant disease; is a Agammaglobulinemia 8
